# ureide catabolic process

Organism: Escherichia coli K-12
Source: Gene Ontology annotations
Aspect: biological process
Evidence codes: IBA biological aspect of ancestor

The chemical reactions and pathways resulting in the breakdown of ureide, which is the organic form of nitrogen in nitrogen fixing and transporting plants with the release of ammonium.

Genes annotated directly (1):
- allE ((S)-ureidoglycine aminohydrolase): involved in, IBA

Identifier: GO:0010136
Synonyms: ureide breakdown; ureide catabolism; ureide degradation
Parent terms: is a catabolic process
